GO term: mRNA destabilization
Species: Rattus norvegicus
Database: Gene Ontology annotations
Description: Any process that decreases the stability of an mRNA molecule, making it more vulnerable to degradative processes. Messenger RNA is the intermediate molecule between DNA and protein. It includes UTR and coding sequences. It does not contain introns.
Identifier: GO:0061157
Parent terms: is a negative regulation of gene expression; is a regulation of mRNA stability; is a RNA destabilization; is a positive regulation of mRNA catabolic process
Child terms with annotated genes: nuclear-transcribed mRNA catabolic process, deadenylation-dependent decay (28); miRNA-mediated gene silencing by mRNA destabilization (97); 3'-UTR-mediated mRNA destabilization (20); polyadenylation-dependent mRNA catabolic process (1); siRNA-mediated gene silencing by mRNA destabilization (1); piRNA-mediated gene silencing by mRNA destabilization (5); transposable element silencing by mRNA destabilization (5); polyuridylation-dependent mRNA catabolic process (4)
Aspect: biological process
Evidence codes: IBA biological aspect of ancestor; IDA direct assay; IEA electronic annotation; IMP mutant phenotype; ISO sequence orthology; ISS sequence or structural similarity

Genes annotated directly (11):
- Alkbh5 (alkB homolog 5, RNA demethylase): involved in, ISS; IBA; IEA; ISO
- C5h1orf94 (similar to human chromosome 1 open reading frame 94): acts upstream of or within, ISO
- Celf1 (CUGBP, Elav-like family member 1): involved in, IDA (has input Hmox1; occurs in cardiac myoblast) PMID:30508596
- Cnot6l (CCR4-NOT transcription complex, subunit 6-like): acts upstream of or within, ISO
- Elavl1 (ELAV like RNA binding protein 1): involved in, IMP PMID:26682942
- Fto (FTO, alpha-ketoglutarate dependent dioxygenase): involved in, ISS; ISO
- Fxr1 (FMR1 autosomal homolog 1): involved in, ISS; ISO
- Hnrnpr (heterogeneous nuclear ribonucleoprotein R): involved in, IMP PMID:15798208
- Rida (reactive intermediate imine deaminase A): involved in, ISS; ISO
- Ythdf1 (YTH N6-methyladenosine RNA binding protein F1): involved in, IBA; IEA; ISO
- Ythdf2 (YTH N6-methyladenosine RNA binding protein F2): involved in, IBA; IEA; ISO

Genes annotated directly: involved in, IEA; ISO (5):
Pum1, Mettl14, Mettl16, Gigyf2, Ythdf3

Genes annotated directly: involved in, ISO (10):
Fxr2 Nanos3 Nanos1 Mir451a Nanos2 Rock2 Rock1 Rbm24 Mettl3 Mir144

Further genes annotated to more specific terms (145):
Zfp36l2, Mir206, Mir19b1, Mir181b1, Ago3, Mir196a2, Dcp1b, Mir200c, Mir708, Mir34b, Noct, Mov10, Mir1, Mir423, Pabpn1l, Cpeb3, Parn, Mir185, Zfp36l1, Samd4a, Mir223, Mir544, Mir190b, Mir322, Gtsf1,
Mir29b-3, Mir665, Cnot2, Mirlet7b, Mir3582, Mir210, Mir17, Cnot1, Mir20a, Patl1, Mir142, Mir1a-1, Mir29b2, Mir181b2, Cnot7, Mir29b1, Mir128-2, Mir23a, Mir320a, Mirlet7c-1, Mir191, Tardbp, Piwil1, Qki, Mir212,
Tut1, Mir18a, Mir125b1, Mir30b, Mir350-2, Cnot3, Mir340-2, Mir125b2, Pde12, Mir340, Mir211, Pan3, Mir192, Tut7, Mir125a, Mir128-1, Zc3h12d, Mir130b, Mir196b, Zc3h12b, Mir96, Mir151, Piwil2, Nynrin, Rc3h2,
Mir214, Mirlet7c-2, Dhx36, Mir342, Rc3h1, Cnot8, Dcp2, Mir181d, Mir140, Mir181c, Mir27a, Mir322-2, Trim71, Mir27b, Mir98, Mirlet7a-2, Mir130a, Khsrp, Dnd1, Mir19b2, Mirlet7a1, Cnot9, Mir137, Mir9-2, Pnldc1,
Zfp36, Mir24-2, Mir135b, Mir26b, Mir196a1, Mir350, Mir204, Tut4, Mir100, Zc3h12a, Upf1, Mir106b, Mir146a, Mir181a-1, Mir19a, Mir337, Mir9-1, Dcp1a, Dcps, Mir24-1, Mir145, Pan2, Mir20b, Mir9-3, Mir200b,
Pnpt1, Mir196b-2, Patl2, Mir497, Cnot6, Mir365b, Dis3l2, Piwil4, Hnrnpd, Mir93, Mlh1, Mir195, Zfp36l3, Plekhn1, Mir326, Ago2, Mir193a, Mir106a, Mir133a1, Mir181a2
